MP_ABNORMAL_SKELETAL_MUSCLE_FIBER_TYPE_RATIO
Mus musculus, MSigDB 2026.2.Mm, Mammalian Phenotype Ontology

deviation from the standard ratios of fiber types in a given skeletal muscle compared to control samples

Exact source: MP:0009409

Members (42):
- Agrn (agrin)
- Als2 (alsin Rho guanine nucleotide exchange factor)
- Apobec2 (apolipoprotein B mRNA editing enzyme, catalytic polypeptide 2)
- Bcl2 (B cell leukemia/lymphoma 2)
- Cacna1s (calcium channel, voltage-dependent, L type, alpha 1S subunit)
- Cfl2 (cofilin 2, muscle)
- Chst14 (carbohydrate sulfotransferase 14)
- Cisd2 (CDGSH iron sulfur domain 2)
- Col13a1 (collagen, type XIII, alpha 1)
- Dmd (dystrophin, muscular dystrophy)
- Dnm2 (dynamin 2)
- Fkrp (fukutin related protein)
- Foxj3 (forkhead box J3)
- Gas7 (growth arrest specific 7)
- Hba-a1 (hemoglobin alpha, adult chain 1)
- Hspg2 (perlecan (heparan sulfate proteoglycan 2))
- Itga7 (integrin alpha 7)
- Lep (leptin)
- Mb (myoglobin)
- Myh1 (myosin, heavy polypeptide 1, skeletal muscle, adult)
- Myh3 (myosin, heavy polypeptide 3, skeletal muscle, embryonic)
- Myh4 (myosin, heavy polypeptide 4, skeletal muscle)
- Myoz1 (myozenin 1)
- Myoz2 (myozenin 2)
- Neb (nebulin)
- Nr1d1 (nuclear receptor subfamily 1, group D, member 1)
- Ostn (osteocrin)
- Ppp3ca (protein phosphatase 3, catalytic subunit, alpha isoform)
- Ppp3cb (protein phosphatase 3, catalytic subunit, beta isoform)
- Scyl1 (SCY1-like 1 (S. cerevisiae))
- Selenon (selenoprotein N)
- Slc2a4 (solute carrier family 2 (facilitated glucose transporter), member 4)
- Smtnl1 (smoothelin-like 1)
- Sspn (sarcospan)
- Stub1 (STIP1 homology and U-Box containing protein 1)
- Synm (synemin, intermediate filament protein)
- Tnnt1 (troponin T1, skeletal, slow)
- Trim32 (tripartite motif-containing 32)
- Vgll2 (vestigial like family member 2)
- Wfikkn1 (WAP, FS, Ig, KU, and NTR-containing protein 1)
- Wfikkn2 (WAP, follistatin/kazal, immunoglobulin, kunitz and netrin domain containing 2)
- Zfp106 (zinc finger protein 106)
